nematode larval development (GO:0002119)
Caenorhabditis elegans, WormEnrichr library GO Biological Process AutoRIF

Set type: genes linked to the term through PubMed papers that mention both

Genes (202):
ndk-1, daf-12, lin-39, goa-1, lin-40, egl-20, sdn-1, nhr-40, daf-3, daf-4, chhy-1, wts-1, mul-1, atp-2, hsp-70, lin-41, nhr-6, gei-17, unc-40, zmp-1, dpy-13, hop-1, gpb-1, egl-4, lag-2,
cut-1, apl-1, ifg-1, vha-8, let-363, cpl-1, spr-1, lin-45, anc-1, hsp-16.2, lin-14, tph-1, let-418, let-60, fbf-2, akt-1, elo-5, irx-1, alg-1, rsks-1, unc-6, lin-28, nhr-2, nhr-49, unc-86,
nhr-23, sel-12, him-3, let-70, unc-63, nhr-25, sir-2.1, tax-4, mes-2, cdk-1, xbp-1, prdx-3, lrr-1, gly-13, mes-6, lin-46, let-756, elt-2, sod-3, lec-5, ins-35, atf-6, rol-6, cwn-1, egl-30,
unc-36, pgl-1, mrpl-36, col-19, ins-1, kgb-1, daf-15, unc-29, hsp-1, hbl-1, nhr-67, pha-4, unc-3, hsp-90, unc-30, gpa-5, ncr-1, egl-43, unc-101, nuo-1, unc-84, daf-18, lin-3, ptp-3, sfa-1,
unc-85, unc-37, ceh-20, glc-1, unc-52, elt-3, mab-5, ced-9, lin-1, ced-10, ins-7, exp-1, ins-33, asp-1, F46C5.9, wrm-1, lin-35, daf-1, daf-7, unc-55, ins-18, sem-5, cki-1, glr-1, fem-1,
acn-1, pyp-1, oig-1, ceh-13, egl-17, nhr-31, F15E6.3, lin-44, hsp-16.1, dpy-18, daf-14, cdc-25.1, unc-5, fzo-1, egl-18, lin-42, gld-1, bar-1, mes-4, daf-8, lin-12, lin-15B, hsd-1, daf-36, dig-1,
ins-6, vit-6, daf-28, sup-26, lig-4, daf-2, pek-1, pkc-1, unc-62, daf-5, gly-14, ocr-2, alfa-1, iff-1, cye-1, lin-29, slr-2, mev-1, lev-11, elt-1, vha-5, fat-7, ned-8, hpl-2, ins-3,
hpl-1, unc-54, let-23, egl-15, daf-9, myo-3, gpa-12, lro-1, age-1, isp-1, cdk-4, daf-11, gly-12, dbl-1, skn-1, elt-6, smo-1, gsa-1, ain-1, daf-16, fem-3, mpk-1, che-3, ins-4, lit-1,
myo-2, hsf-1
